Organism: Xenopus laevis
Source: Gene Ontology annotations
Aspect: molecular function
Evidence codes: IEA electronic annotation; ISS sequence or structural similarity

Genes annotated directly (4):
- arap3.L (ArfGAP with RhoGAP domain, ankyrin repeat and PH domain 3 L homeolog): enables, IEA
- arfgap1l.S (arf-GAP with Rho-GAP domain, ANK repeat and PH domain-containing protein 1-like S homeolog): enables, IEA
- mapkap1.L (MAPK associated protein 1 L homeolog): enables, ISS
- rag2.S (recombination activating gene 2 S homeolog): enables, ISS

GO term: phosphatidylinositol-3,4,5-trisphosphate binding
Binding to phosphatidylinositol-3,4,5-trisphosphate, a derivative of phosphatidylinositol in which the inositol ring is phosphorylated at the 3', 4' and 5' positions.
Identifier: GO:0005547
Synonyms: PIP3 binding
Parent terms: is a anion binding; is a phosphatidylinositol phosphate binding
